Organism: Arabidopsis thaliana
Source: AGRIS AtRegNet (part 1 of 4)

DAP-seq targets, PMID 27203113 (10496):
AT4G39570, AT4G11350, AT1G71290, AT3G46730, AT2G40240, AT2G46662, AT2G40990, AT1G56100, MGP4, GYRA, GPT, AT2G30760, JMJD5, AT3G41762, FBH4, ATHB13, AT1G77170, RGA1, EMB3126, PAD4, AT1G11860, MAM1, RPN8A, PI4K GAMMA 1, AT3G11470,
AT5G10570, FANCM, AT5G66440, AT1G47765, AT2G28390, AT3G16650, RCA, AT1G30200, OHP2, AT5G65960, AT2G02430, AT3G43430, AT5G27160, AT1G07550, AT5G56520, AT3G09060, LCR48, FRK1, AT4G12050, AT5G59350, AT5G55580, CYP96A14P, PMEPCRF, AT1G65710, RBOHB,
AT5G42720, CSLD5, CTL2, AT5G25475, AT1G23660, AT1G76870, AT2G36770, AT1G65130, AT4G27790, ARI3, AT1G27690, RST1, AT4G11290, AT4G15715, AT3G30750, AT5G03560, CYP82C3, AT1G05510, AT2G23672, AT1G08315, BAG5, MYB90, AT5G60260, AT2G03240, AtCaN2,
GR-RBP1, AT5G34852, AT4G29103, AT4G31180, FLA17, AT5G41170, FRL2, NHX5, INT3, AT3G04220, AT4G10170, AT2G27430, AT2G43310, AT3G30841, AT5G59130, AT4G26488, UMAMIT32, AT5G27980, DJ1A, AT3G03670, PSS1, AT5G61610, AT3G61690, AT5G07670, GAMT1,
EXO70D1, AT3G01380, AT2G47550, LSU3, AT3G06210, AT1G79990, AT1G52330, ATLIG4, AT5G64710, EFE, AT3G27270, DGK7, AT5G38300, NAMT1, AT4G05523, AT5G01870, MED6, AT2G16660, AT2G42990, XRN3, AT3G03230, AT4G17800, AT3G23170, AT2G47500, AT5G42420,
AT2G40920, AT4G35820, AT5G51380, AT4G30825, AT3G42047, AT1G11330, AT5G35760, J3, PE11, AT3G51370, TIP4;1, PFD3, SUS2, AT5G22780, RECQL2, NFD6, AT4G04340, AT1G16840, FEZ, AT5G56900, AT5G27410, AT5G63300, AT1G02160, AT4G13590, AT3G10930,
AT4G03965, EXPA13, AT3G57800, CYP94D2, AT1G79470, SNX2a, SUC9, AT5G25590, AT2G46900, AT2G38640, AT2G01480, AT3G32160, AT5G55870, AT1G67430, MGD2, AT1G52710, AT4G21910, LRL1, AT3G19120, AT3G27884, AT5G25265, AT3G51890, AT1G03200, AT1G70220, AT5G50880,
EMB3131, AT4G08210, POR, AT4G14805, PRA1.B1, NTT, AT5G23170, PP2-A4, WNK1, AT4G01328, AT1G04300, AT1G17430, AT4G25150, MIR165a, AT5G60050, AT3G06460, GH9B13, AT1G60000, AT2G43460, AT2G37870, GRF2, AT3G61340, AT1G27050, GlcNAc1pUT1, AT5G22340,
AT1G07119, PAE1, ERL1, PMT2, AT1G75388, RPL3B, AT4G33140, RPA2, PTB3, AT1G33600, AT2G29210, CDG1, AT3G46370, AT5G19170, AT4G13180, AT4G27240, AT1G07200, ORC5, LTP3, AT1G04040, AT4G18000, GH9B7, AT2G47540, KEA1, NDL1,
AT2G12170, AT1G27330, RDM1, AT5G23155, AT5G58160, AT1G67365, ABCB12, FRUCT5, AT4G07520, AT1G30280, AT1G11360, HUB1, AT1G80440, AT3G58020, AT2G24810, GulLO3, LCBK2, AT1G76380, AT4G37895, ATGSTF13, BXL2, AT3G14172, PHE1, PERK11, AT3G01570,
PERK3, AT4G26370, AT2G38510, AT1G29160, GATA12, AT5G09960, EIR1, LBD42, AT1G05310, BAG3, MIR834, CBP60G, XID, GLYI8, NRPB1, AT2G22070, RABA5b, E1 ALPHA, AT3G44140, AT5G30207, AT1G17860, AT1G73940, AT2G35580, VPS11, AT4G19452,
AT1G15140, AT5G14460, AT5G37950, AT5G03775, MKK4, KEA2, DHAR3, AT4G30320, AT1G24095, UNE1, GPX2, DRT102, AT4G21140, GID1B, AOX1A, AT5G51220, AT1G76120, AT5G01090, AT3G21781, AT1G10350, GGPS6, AT5G22580, AT3G45500, AT5G42092, AT1G68180,
AT1G01310, EMB1467, ATSAC1, AT5G09700, AT1G15125, NTRC, AT1G57810, SIGE, YLS9, HAB2, DFR, DEG4, SYN4, NDL2, MLO12, AT4G14450, SMT1, EPC1, ATIM, AT3G58820, AT5G23950, AT4G14520, AT3G02420, AT2G43140, AT1G51745,
CCD7, AT1G40230, CRF4, AT5G07420, NRAMP3, AT3G60420, AT3G56810, CYP81D1, AT1G11850, AT5G26600, AT1G33709, emb1796, AT3G47680, AT1G72250, AT2G36110, GRF4, ABCC12, AT1G01990, AT5G11880, COX10, EDS16, AT5G04250, AT4G21170, AT5G01460, AT2G42920,
SUC5, AT1G50630, RPT5B, AT5G65170, AT3G52610, AT4G15520, RSH2, AT3G07120, AT2G44360, TCL1, AT3G60966, MIR837, CR88, SIP4, AT3G10610, LAC10, AT1G11210, AT5G19950, ABCI21, AT1G76140, MYB108, TRM11, AT2G35040, AT5G42280, AT2G24945,
AT3G15530, VSR6, AT1G34545, UGT84A3, HSP60-3A, AT1G62225, GRF5, AT1G51440, AT4G32630, AT2G35738, AT3G45880, AT1G62981, EMB2219, AT1G52380, ELO3, AT4G10690, AT4G14460, FAR4, HAT3, NRPB2, CID10, AT2G32170, AT5G06360, AT1G48440, AT5G17830,
AT3G11964, AT1G78990, AT3G06770, AT5G03460, AT4G26990, AT4G16550, AT5G24620, AT1G28060, RH39, AT2G01440, AT5G56380, AT1G73710, AT3G17900, AT3G02290, AT1G36360, AT3G04140, CLPP3, AT2G14060, AT4G28330, AT2G15300, AT3G05937, AT3G05110, HEC2, AT1G09010, HISN6B,
CCoAOMT1, ANAC026, AT1G31710, AT1G11070, AT5G65340, AT1G40105, AT3G26020, MKS1, AT5G22870, CBSX4, TRM34, SPL2, AT2G31990, NSH3, UGT73B3, AT4G02055, AT5G58390, CER9, AT3G18560, MAX2, AT5G67610, AT1G23710, AT1G10690, AT1G10310, EXPA24,
PAB6, AT1G60200, REM1, AT1G56480, AT4G00350, AT2G43090, AT2G30460, AT3G54080, AT5G59170, AT3G11810, PARVUS, TOM22-V, ALA1, AT2G05790, AT5G51470, HSD5, STP12, AT1G32360, NPQ6, SBT4.13, HCHIB, AT2G44195, SYP42, AT1G12230, AT2G24320,
AT3G61980, AT4G39745, DIC3, AT4G23885, AT3G25060, AT1G51310, AT5G42765, GH9B8, TLP1, AT3G54200, QKY, SYN1, AT1G24140, EC1.3, ROPGEF4, AT1G32660, AT2G21930, AT1G22110, AT4G33770, AT1G42500, CYP71A14, AT3G20350, TLP8, PEN3, AT2G18620,
CCR1, AT3G45770, CEP1, AT5G59110, AT5G66370, DAW1, AT4G07742, AT5G09760, PRP4, AT3G14060, ASPG1, MEF29, AT2G22460, AT4G06684, AUG7, AT5G47550, ADS2, AT4G03010, AT5G23920, AT1G67870, AT3G09360, AT5G01849, AT1G10020, AT3G43660, AT1G74150,
AT4G29580, SRS, AT4G30250, AT1G45150, AT2G21090, AT1G76800, BSK3, AT4G40050, AT4G33230, AT4G03600, AT1G43835, MYB4, ELF5, AT2G33630, CSLE1, AT5G19700, SHB1, MAN1, ZFP5, AT1G23201, AT1G21140, AT2G12410, MEE23, AT4G24600, AT5G06210,
ABCA2, MIF1, IQD11, AT3G56740, AT3G42645, AT1G27470, AT5G08400, AT1G18440, AT4G09316, SIG2, AT1G03106, AT3G15250, AT2G43030, GRP23, LACS6, GPAT7, AT1G32172, AT1G78620, ERF14, AT2G33430, AT3G04550, AT3G56360, AT2G07660, AT2G36510, AT1G26930,
HSI2, AT5G09976, DOT1, AT1G48450, AT4G18205, AT1G71370, AT5G67220, AT2G30220, ABCC4, AT1G19130, PLL3, AT5G19740, AT2G36720, XTH24, AT1G19480, AT1G06135, NOXY2, AT5G47920, AT2G34370, RCK, EDA6, AT3G45310, AT1G70480, RPS10, AAP7,
APG1, MAPKKK19, GIK, FBA5, AT1G47610, AT2G01275, AT5G11850, AT1G11220, AT4G07945, EDA4, AT2G41640, WRKY15, AT1G68710, CRY3, AT2G29360, AT1G06000, AT4G40065, AT1G65110, AT4G36010, AT5G61370, DRIP1, AT3G10910, AT1G80220, AT5G07950, AT1G18265,
AT3G43220, CYP71A25, AT3G50590, AT3G52605, AT1G74840, DREB2B, AT5G11620, TGH, AT5G20940, AT4G26820, SKS2, AT3G44780, AT3G09160, LSM3A, CRF5, MEI1, AT5G46295, AT4G33870, DAR4, NRP1, GRX4, AT1G71730, RFC2, RXF26, ISA1,
AT1G52660, AT2G13080, AT3G54060, AT1G02760, RECA1, BPC1, AT1G09550, AT2G07020, AT3G04715, AT3G12260, AT2G14690, PUB18, AT5G35688, AT3G22121, AT5G45950, AT1G77400, MS5, AT2G07300, WAKL2, S1P, EXO70F1, AT1G08900, AT1G61080, AT1G29770, AGP25,
SRF2, AT1G08270, AT1G24310, AT5G12060, WRKY27, AT1G08750, AT1G80230, AT1G35780, AT4G26670, AT5G62730, GRXS13, CYP71A28, bHLH093, AT5G45630, AT5G08500, BZIP25, AT1G76070, DRT100, AT2G40430, AT2G05030, AT2G15900, AT5G01250, ACA4, FRS5, AT2G36330,
MYB32, RUB3, ATCHX8, AT1G05291, AT4G21020, HAL3A, MTPB1, AT5G44600, AT3G24518, AT1G05020, AT4G17950, AT3G13882, WRKY7, AT5G14230, RSW3, OPT7, AT5G27460, NAP57, AT1G76000, AT5G23680, AT3G13965, AT5G62820, AT3G01850, AT3G19480, AT4G34910,
AT2G42220, AT2G21300, AT2G21550, AT3G44940, AT1G58037, AT5G56140, AT3G47410, PHS1, XTH21, TCP4, AT5G47090, AT1G33840, NCED5, CKX3, GLDH, ASE3, RK2, AO, AT3G11590, CYCD6;1, AT1G34150, AT3G15290, AT2G35859, AT1G10000, AT1G26090,
AT4G17440, AT3G24508, AT3G24230, AT3G11160, AT1G14330, AGF2, AT4G27350, AT5G58790, AT3G49645, AT5G26673, AT1G14810, ADG1, AT1G52560, HB-7, AT1G42430, AT1G75590, AT3G32465, MYB109, AT2G05690, AT1G36910, AT4G27900, AT2G45940, AT4G10630, AT2G32470, CAT9,
AT3G01800, AT5G26730, AT1G03760, HSL2, AT1G15250, NIP1;2, AT5G35090, AT3G53430, AT1G36150, AT3G44170, AT2G33006, AT3G04750, MYB122, AT1G01910, AT1G63855, AT5G10920, LTI65, AT1G16480, CEL3, AT1G71780, AT5G59055, ABCB9, AT2G26160, AT3G50910, EMB3113,
PSBO1, SEC3B, AT4G12230, NRPB7, BAM7, AT1G69470, NTRB, AT1G34570, AT1G52840, AT2G27228, AT2G45820, SIP2, AT1G11930, AT4G11211, MYBL2, AT2G07200, AR401, AT1G33475, CYP77A5P, AT3G17850, AT5G65860, UKL5, PRR1, AT2G37400, OFP15,
AT5G01215, AT3G01820, AT3G54240, PRMT6, NST1, SPL8, AT3G06750, RPS2, AT3G53810, PHB1, G3Pp4, AT5G64250, AT2G36040, AT5G64100, MAMI, LysoPL2, AT5G01740, IAA15, AT1G23100, AT4G36850, AT2G26050, AT4G33180, AT1G19397, NUP1, AT5G05990,
MYB34, AT1G29380, AT4G22240, AT3G16300, AT3G08640, AT3G29797, XPL1, SPL, AT4G20290, AT4G17810, AT3G52360, CCP2, AT1G22850, AT3G26370, AT3G42060, AT1G65230, AT3G06570, AT1G12380, AT5G17780, AT5G57290, AT3G02910, AT1G66460, AT1G64020, PGP1, PAB4,
AT5G30648, HSP70, AT2G18820, AT1G78840, PCN, AT2G20725, AT5G46640, AT3G09630, DJ1F, AT2G20720, ENODL20, AT3G50320, AT2G13110, AT3G22810, AT1G76360, AT3G12730, AT2G24560, AT3G24670, AT5G06610, AT1G17680, DL1D, AT5G42223, AT2G36240, AT5G19030, AT5G45460,
5PTase12, AT3G10116, FBA2, LOH1, FDM3, AT3G26612, AT4G17914, AT5G60750, PAB7, AT1G74780, AT1G02210, Cand6, AT1G73550, AT4G22485, AT2G29660, AT1G24480, AT2G34820, AT2G39620, TAG1, AT1G55890, AT2G03850, GILT, AT5G26790, AT3G03160, QRT1,
AT5G01881, NRPD2B, RPSAb, DGK5, AT4G39610, ASL9, RAD50, AT5G10900, AT3G19560, AT3G59890, COS1, AT3G02010, AT1G27710, HT1, AT1G01250, GAF1, CHAL, CSLC12, AT5G09560, AT5G66070, AT1G76330, RP2, SLY2, AT4G21745, TT5,
CRF7, AT3G56830, AT2G44370, AT1G18090, TPR16, PGL34, AT4G39750, NIA2, AT5G29577, COPT5, AT3G36659, HXK3, G6PD4, YUC1, NAC028, RALFL22, KLCR1, CTF18, AT1G72180, NHL1, AT3G30705, AT1G54320, AT3G55080, AT3G19895, EMB3114,
AT3G24480, AT2G01260, AT5G44170, UGT84B2, AT5G28635, AT3G52790, LCD, GAMT2, AT5G43030, HXK2, AT5G14610, AT5G07770, CYCD2;1, UMAMIT3, TOM40, P58IPK, AT5G14280, ERS1, RS2Z32, AT1G14960, AT1G05930, AT2G35900, AT3G19310, AT1G61270, AT4G34035,
AT1G05135, AT5G55440, SCL14, NUDT20, HBP5, EXPA16, AT4G04293, AT3G53380, AT5G28960, AT3G45230, GH9B14, TRANS11, AT5G07152, AT4G28405, AT1G44830, LEA3, CIPK22, SK18, AT4G32460, PK3, D27, DAL1, AT3G43652, AT4G07425, AT1G75000,
AT2G06180, EXPA14, AGP7, AT2G41020, AT5G58340, HVA22K, ELC, AT3G48020, AT5G66940, MKK5, AT5G16470, AT3G38525, AT5G28821, MED31, KEA6, AT1G13380, AT2G35637, ILR2, AT5G15050, AT1G51830, AT5G33350, AT1G75890, CKX4, KDR, AT3G19400,
AT3G44400, EOL1, AT4G05633, EIF2 GAMMA, AT1G28570, AT2G04100, AT5G28760, AT4G14104, NIA1, AT2G24600, AT1G31410, TPR1, AT1G30921, AT4G10030, RLP23, AT1G09750, SKIP16, NUDX23, GATA26, UXS1, HCA2, AT5G04420, AT3G25950, ABCC14, AT5G38700,
AT4G02140, AT1G15930, AT3G42431, BDG1, AT1G29195, AT5G41760, LTPG2, AT2G32560, TRM25, AT2G34985, AT1G56190, DOF4.7, AT4G16980, AT3G31425, AT1G09470, HSF3, AT3G61100, ELI3-2, AT4G26480, AT5G12150, AT4G24860, AT4G36925, ICK6, AT3G45460, AT3G11420,
AT1G16080, CFIM-25, WRKY57, CYCT1;1, IMD1, AT5G41190, MMP, AT1G32890, ATP-PRT2, AT5G19100, XLG2, AT3G01630, LSH1, iPGAM1, CES101, AT4G28020, HVA22E, AAP2, TAR1, AT1G35220, AT1G48090, AT3G53950, AT5G48310, AT4G00890, ORP4A,
AT5G28870, AT1G79160, CWINV5, AT5G03030, BOA, LRB3, AT5G46630, AT2G18162, CIB1, AT3G04930, AT3G24332, RD19, AT2G10330, PR5, AT2G19310, AT5G65320, AT2G16050, AT1G23990, AT1G12800, AT5G21020, ENODL16, GPX6, AT4G07890, ATL43, CYP71A19,
PME3, AT4G03920, AT1G05640, DiT2.2, AT5G04960, AT1G09176, AT3G61290, AT2G33690, PLA-I{beta]2, EDA36, AT4G29920, AT2G10950, AT3G22290, MAKR6, AT4G24420, EXPB1, AT5G38212, ARK3, AT3G05460, AT2G44578, CASP3, AT1G48095, AT2G48080, AT5G09445, GA2OX2,
EMB3136, AT5G34820, AT5G45200, AT1G22570, GATL6, AT5G33253, AT1G80040, AT2G44090, AT4G26860, AT5G20060, AT4G27680, AT3G51870, PSKR2, bZIP75, AT5G05910, AT5G33806, SCRL14, AT1G51580, AT4G26600, AT3G13350, AT5G35631, PCL1, UDG4, AT3G28960, AT4G11710,
AT3G11370, AT4G18920, AT1G71530, AT2G14206, LTL1, AT1G21695, AT1G80555, AT1G53633, AT3G20260, AT1G20790, AT1G14470, PSAF, AT3G57500, SGB1, AT5G47020, AT5G27895, HAP6, AT5G13200, CDSP32, GATA6, SAUR36, AT3G61550, TEM1, AT2G12650, SVR1,
ATSRL1, ADSS, AT1G72600, OTP70, CYP78A5, DUR3, AGP27, AT5G08300, AT2G01755, EMB2421, AT1G63420, AT3G24570, PERK12, AT5G60060, AT3G58770, PLDALPHA1, AT4G30150, AT3G56130, AT2G33420, AT3G28840, 4CL2, FRL1, AT5G12470, DTA4, PDF1.2c,
RTV1, AT5G35113, AP4.3A, AT4G17070, AT5G38830, AT1G10980, HKL3, AT3G51270, FLA2, XPO1A, ChiC, AT5G57770, FY, ARI5, CHIP, AT5G06700, AT2G16990, CUC1, AT1G11740, AT3G21040, HDR, CYCD7;1, IREG1, AT2G24330, WRKY68,
AT5G45520, DER2.2, AT2G26240, AT1G74620, ZIP4, AT1G75360, AT1G63610, AT1G26200, AT1G56310, AT2G45630, AT4G33160, AT3G15380, CXE16, AT5G35310, CLV1, AT3G05450, TCP8, SEU, ERF3, AT3G19810, AT1G04445, DCF, XTH28, AT1G09660, AT5G08060,
AT1G72500, AT1G72900, AT2G16510, DRS1, AT1G57850, AT2G37980, AT1G76270, THX, AT5G26010, AT3G02650, RALFL33, AT3G17800, THI2.2, AT1G73050, AT2G19060, DYW1, MKK3, AT3G15240, SIRB, AT2G19610, APS4, PARC6, BEL1, AT5G11770, BSK11,
AT5G44310, AGD6, AT3G23740, SRF7, AT1G63240, AMT1;4, SOM, AT1G31840, G6PD2, bZIP2, RPL4, AT3G63095, EDE1, AT5G06380, AT2G13690, AT3G15640, AT1G27180, AT3G06130, AT1G31720, CLV3, AT1G19880, AT3G57830, AT3G28810, PSRP6, PIRL1,
AT5G22970, SHD, AT2G34150, PKp3, AT3G53910, AT4G14403, AT2G01023, AT2G05647, AT5G59732, AT5G03100, AT1G78210, GIS2, AT4G16580, GR1, AT4G28240, AT2G47960, IAMT1, EFS, AT5G29058, AT1G52770, GGT2, IRX15, AT3G56750, AT1G07030, AT4G16900,
AT1G09650, 2A6, AIG1, YLS2, PIP1;4, CAF2, AT1G66430, AT5G62460, PLP6, AT1G50603, PRE1, AT3G58193, ERD9, AT2G48160, AT1G80120, AT3G60270, AT2G29520, AT4G26680, AT5G02050, DI21, AT2G13363, AT4G03030, LSU2, STIPL1, AT1G03180,
SYP41, SUC2, AT2G39750, RLP13, AT4G11210, AT3G53490, AT3G22490, AT4G08033, AT2G15690, AT1G28020, AT3G14740, AT4G18900, MYB97, AGO7, AT3G45030, SAUR21, EMB1793, LOX4, UNE17, AT2G13150, TLP7, SEH, XIF, IMK2, AT5G41980,
AT5G62370, PKS4, AT1G73110, AT1G03050, AT4G15080, DIT2.1, AT2G34110, AT3G58590, AT3G15260, AT2G02680, EMB2759, MAML-4, AT3G05610, AT3G07760, AT5G54400, AT4G29020, AT1G37405, RBL14, AT2G21220, ASE1, AT3G20015, EMB2773, AT1G15530, scpl42, NFS1,
AT4G28890, AT2G05670, BSK9, AT5G14105, STH, AT3G32036, AT1G48780, MIR776, AT3G47050, APS3, PRF3, CYP81H1, ZIP12, AT1G79915, AT5G67200, AT2G30090, AT3G54290, PSBW, AT2G14692, AT4G31520, AT1G03220, AT3G15980, MLO13, AT4G18670, AGL103,
AT1G72220, AT3G48240, AT1G23700, AT5G14680, ABI5, AT1G19835, PUP14, SUC1, AT1G47530, AT3G09280, BZIP60, AT4G15980, NIMIN1, PMH1, ABCG39, AT2G10530, AT2G30320, AT5G14330, DPE2, PAL1, ASL1, ATS, YSL6, AT5G06634, SIZ1,
AT4G39060, AT3G19910, RPS17, UMAMIT44, AT4G25290, AT5G53750, AT1G21560, AT1G22600, AT5G19960, AT2G44410, CYCA1;1, AT1G63770, XRCC2, RALFL34, AT5G16140, AT4G08020, AT3G24516, AT1G01730, VIT1, AT1G21070, PPCK2, CRK11, AT3G25495, AT3G10190, ATAF1,
AT2G20390, LCR85, DDB1B, CPK20, AT1G68238, AT4G00305, AT1G58055, AT1G76955, AT3G53960, GGPS2, ENODL22, AT2G37830, AT1G68400, AT1G19650, AT5G59210, AT5G57710, AT3G58520, AT4G18340, BCAT3, SIP1A, BON2, AT5G58750, AT3G63090, AT1G66130, WAK1,
PDE247, AT4G39240, AT5G66740, AT3G62160, AT2G25310, CYP709B2, RGL2, AT1G28760, AT2G23120, MYB65, AT3G10350, UGT85A4, AT5G50150, AT3G44610, AT5G51590, NPGR1, AT2G44430, AT3G02250, PUP2, TIP2;2, AT5G27500, IPMI2, ATCSLA15, AT4G21437, MEE62,
HB18, AAP1, NAC050, AT5G55855, AT2G25300, RD22, AT3G04010, AT1G53610, AT1G78640, AT1G24610, AT1G67340, AT4G24110, PERK8, TIM, AT5G47660, AT2G35920, AT5G14120, AT4G28310, AT1G72690, GIS, CYP81D8, AT5G19570, AT2G41040, ZIP6, AT1G56145,
PSAT, AT1G65985, AT3G24600, AT3G03920, AT2G34655, AT3G51620, ATPMEPCRB, AT1G04770, AT1G64180, SUMO2, AT5G41900, AT5G24690, AT5G62720, AT3G55600, AT1G67050, AT4G17370, AT3G07170, AT1G62850, PHR2, NGA1, AT3G47080, AT3G13624, AT1G67540, AT5G49440, AT3G43710,
AT2G19710, AE7, AT3G63070, KNAT7, PHT1;9, YLMG1-1, AT4G18650, AT3G25870, AT1G02650, CYP77A4, AT5G02570, GSL05, AT3G42174, AT5G19540, AT3G19880, PMSR4, MAT3, AT4G04405, AT3G46890, DAG2, AT2G44770, HB-1, ABCG42, AT1G11670, AT3G58760,
AT1G72240, AT3G61920, AT1G21530, AT3G09580, AT1G58220, VHA-A1, AT5MAT, AT3G46860, AT1G71020, CINV1, AT1G69900, AT4G38090, AT2G26840, EXO70C2, NF-YA5, RMF, AT5G35170, RDUF2, AT5G11840, BSK10, SMP2, AT3G54925, AT4G21740, MES1, AT5G23970,
AT1G40470, TFL2, AT3G10290, TUB9, ABCG21, MYC2, AT3G19460, HMA1, NRPD2A, AT5G46890, AT1G03910, AT4G08710, AGO1, AFP1, SPDS1, NAC038, AT3G51632, AT1G44224, AT3G51570, BLH7, LFY, Phox4, Tic22-IV, AT1G66810, HDA05,
AT3G29755, AT4G19820, PATL2, AT2G37130, MEE60, PFK7, AT1G61660, KPHMT1, AT3G04590, AT5G53270, AT3G55605, AT3G12502, SP1L5, AT5G37670, DEG15, PRF5, AT5G62080, AT2G26790, SULTR3;1, SDP1-LIKE, AT3G23900, TRX1, AT5G32875, AT5G14940, AT1G76700,
AT1G54120, AT1G51560, THI2.1, PGK1, CIPK4, AT5G25940, AT4G22066, PRA1.G2, AT3G03770, AT1G75230, AT3G25610, AT5G10320, AT3G06390, PYL2, AT4G07518, KDTA, AT2G43700, ATRER1A, GRP19, AT2G22660, GCN2, AT4G25730, AT2G17350, FAB1, CRF2,
AT2G44730, AT2G44925, AT1G43502, AT2G11200, IQD18, PP2AA3, AT5G23700, AT4G36808, AT4G28380, MCM5, HBT, AT3G23860, APX3, AT5G14970, AT1G34405, AT3G58640, AT1G15002, SCL13, AT1G32260, JAC1, ARAD2, ZF1, AT1G60570, TOC132, AT1G27530,
AT2G41840, TGA4, SUE4, XDH1, APY1, HVA22J, AT4G02541, SWEET2, AT3G01472, AT3G52480, AT1G70400, AT1G67460, AT1G61920, WRKY65, AL6, AT5G16860, ERF10, SNX2b, AT2G39975, ZCF61, AT5G02850, AT5G03620, WRKY29, SUN1, IMPA-7,
AT2G42760, EMB2654, PIP2E, AT5G45920, PEX7, RFO1, AT5G49320, PUP4, AT3G28140, AT5G02890, AT5G15870, AT4G25370, AT4G31430, TTA1, AT3G54440, AT1G10390, RAD23A, AT2G26390, AT5G64160, AT1G17310, HSP70T-2, AT3G21290, AT5G27885, AT5G22730, AT2G29770,
AT2G47115, AT3G26782, AT1G09740, AT1G68390, AT1G54610, AT3G27880, AT1G66190, HB40, ZEU1, AT5G18590, AT1G72340, CYP705A5, HAC12, AT4G36032, PHT1;4, AT3G23330, UGT74D1, AT4G16070, ATP-PRT1, AT5G20200, AT3G09440, AT2G03667, AT3G30845, NF-YB5, EMB2271,
LEC1, AT1G10160, AT1G43570, GA3OX4, AT4G06658, KCO2, PGSIP5, AT1G19110, AT5G57370, ZIP2, CKX2, ArRABA1h, CBSX5, CYP705A9, WRKY26, AT4G19940, STP1, MAK10, AT5G64420, AT3G15357, AT1G02070, HYR1, NIP7;1, AT5G48530, LUL4,
AT5G65650, AT2G39020, AT5G39520, AT5G62140, AT1G49590, AT4G08115, IMPA-2, AT1G20925, AT5G15060, BGLU15, AT5G20790, AT1G26220, AT1G64830, AT5G55380, PBB2, AGP21, MIR172b, PUP5, AT3G14840, AT4G28652, AT4G11230, NHD1, AT4G29270, AtCDC48C, AT4G27280,
AT4G06539, AT3G17110, PYE, AT3G22150, ESK1, AT3G05620, AT3G11920, AT2G17280, AT3G50650, AT3G41979, 5PTase14, TMM, AT2G14430, AT5G63690, AT3G42783, AT3G33215, GAE3, PDS3, AT2G03970, AT2G25650, PAP23, AT1G12790, AT2G03250, AT3G48980, AT1G48180,
AT2G44300, AT5G62280, AT4G29000, AT2G31100, PXN, TIC, AT5G60470, AT1G34020, U3D, SNOR105, AT1G22750, AT5G55180, NAC064, AT5G05300, EMB3108, SYP122, IMD3, AT4G24100, AT1G28680, AT2G09860, AT5G04310, BCDH BETA1, AT2G18245, AT1G73480, BZIP34,
AT2G03940, AT2G37520, AT3G04320, AT1G80020, AT1G08760, APC6, SGR9, AT1G77670, AT1G31450, AT5G39080, SEP2, AT1G19020, BBX15, SADHU5-2, PFK6, AT4G11000, AHL20, PAB8, DiT1, E2F3, GAUT4, SCL28, AT1G29040, AT1G67860, AT1G55770,
AT2G21195, IQD3, AT4G11580, AT2G45610, AT5G37840, DOF2.4, AT3G12420, AT2G06840, AT1G32049, AT1G64600, HSP23.6-MITO, LTA2, TET2, AT4G27700, AT2G01210, AT3G59068, AT4G35940, AT3G30335, AT2G34540, AT2G18735, ARA4, AGL26, POK2, AT2G41130, AT3G57790,
AT5G63120, QUA3, AT5G03360, AT3G07540, AT1G75970, AT2G26450, AT3G02430, MOT2, AT5G09540, CHX16, AT4G00910, AT2G45300, EMB2730, AT1G22520, AT4G18815, FMN/FHY, AT4G35360, AT5G12460, AT4G17940, AT4G03610, AT3G21900, BGAL5, ENODL17, AT1G03700, CYP76C6,
AT5G51670, AT4G29310, PUX5, AT5G65950, MC4, EIF4B1, AT2G47330, RABE1b, QC, AT1G59850, AT1G58020, AT1G65950, RLP50, AT4G02820, AT3G09430, PIN7, KUP6, RGP5, BRI1, AT5G50360, AT4G27652, MIR405d, AT2G36030, AT5G06520, AT1G05840,
FHY1, AT5G57460, BI1, PIP2;5, AT5G35100, AT3G40640, AT5G59100, AT2G41231, CDL1, HSFB4, RPL12-B, AT2G02835, LBD13, AT5G13760, AT5G48240, LRL2, FBA7, AT1G19380, AT1G59960, ARF13, AT5G41890, AT1G27890, NIG, TSC10B, AT5G14495,
PRF1, AT1G77800, AT1G28640, ATG18D, 4CL8, GLP7, AT4G14135, AT5G59760, ZIP11, PYL4, AT2G35640, AT5G27230, AT3G31310, AT2G30150, AT2G37190, AT1G44960, CSLD6, CCS, AT5G53570, MAKR3, AT1G64380, AT3G46585, AT1G10580, LBD39, AT3G45840,
NRT1.1, AT3G46210, VAMP712, CYP94B1, AT5G59690, WRKY35, AT2G24550, AT3G07215, AT3G07640, AT4G39700, RR1, PAPS3, AT1G61850, MFP1, PUB19, UBP2, AT2G10611, NLP7, SULTR1;3, AT4G13270, BG3, VLN4, CLE4, AT4G39360, AT4G06720,
AT2G35170, NDA2, AT1G02330, SUVH2, AT5G51570, AT2G04490, AT1G75420, AT4G07970, JAZ6, MIR864, TRXF1, AT3G44280, AT3G27970, AT3G43850, BIL4, AT5G40190, PIPK10, NF-YA10, NAC075, AT4G11950, NF-YB11, SIEL, AT1G64190, HAM2, AT4G28800,
AT4G04360, AT1G32415, PTAC9, AT1G17640, RABE1e, FIS1B, MYB81, AT4G22640, AT3G22340, AT1G19840, AT5G50840, AT1G21770, GALS2, AGP16, AT5G49140, AT3G33112, AT4G23870, LDA, AT2G07730, AT1G32530, REN1, AT3G10020, AT1G47265, AT1G73620, AT1G79520,
AT5G03880, mtLPD2, XGD1, WUS, PRR2, AT1G63550, AT5G13940, AT4G09890, AT3G02690, EMB3127, KAN3, AT4G15810, AT1G57590, NAC073, AT2G15580, CCB3, AT1G48280, AT1G06330, AT5G52430, AT1G60990, AT3G25233, AT3G02450, AT2G35570, AT2G36680, AT4G26180,
AT1G49250, AT3G30743, AT5G05020, FH6, AT1G72950, UCN, CW9, AVP1, RR13, CYP71A16, AT4G18330, AT4G38540, RABA2c, IBR10, At17.1, AT1G27420, ABIL1, WRKY61, AT2G24285, AT5G16280, TAF12, TBL1, AT3G49220, RD21B, AT4G01985,
AT4G36420, AT5G25440, AT1G48080, ABCB19, AT4G28990, AT4G18520, AT1G51520, AT1G79260, AT3G09320, BG_PPAP, AT5G64320, AT4G00895, AT5G01170, ATFP8, NAC100, XTH29, AT5G02590, AT5G55135, AT5G31804, CYP71B27, COR413-PM1, AT2G07580, PS1, AT3G47890, EML1,
AT1G72410, ELI3-1, AT5G35930, AT3G50120, LOL2, AT2G37110, AT3G57370, AT4G20830, AT1G15260, AT4G30370, AT5G33150, AT4G16140, AT1G50050, AT1G23935, PPR336, SIB1, AT5G14690, RSZ22a, AT3G05260, AT2G33090, AT1G78230, RFC1, AT1G34300, RHA2A, PG1,
AT1G08940, SHOT1, UGT78D1, NANA, AT4G29570, AT5G38980, PKP-ALPHA, MIF3, AT5G02940, AT3G60320, AT5G03020, HCF136, AT1G66480, KMS1, PBL1, AT1G54660, AT2G31390, SPS2, AT3G07230, AT3G03140, CYP77B1, TOM2B, GL22, TAPX, AT4G28811,
PMDH1, ACD11, AT3G58030, AT2G30060, CKA1, AT5G23490, AT3G04330, EULS3, AT4G27880, ICK3, AT3G60080, AT1G14910, AT2G15000, ERF-1, AT4G32785, AT3G49307, AT1G29640, GL2, ADF3, AT3G32040, AT5G20110, AT4G03732, UMAMIT1, AT5G44080, EXPA6,
PLC1, AT3G51325, AT1G04930, AT4G02860, AT5G58005, scpl40, ACX4, AT4G01460, BSL1, MIR156f, SYP121, AT5G67630, AT1G55590, PBD2, AT5G60030, AT3G09750, AT3G01435, REF4, ARAC5, AT3G24715, AT1G42980, AT1G28720, TIM23-1, AT5G28468, AT5G53590,
AT4G26550, AT3G06125, AT3G44326, AT2G17670, ABCG43, AT3G29033, AT4G00030, AT1G64470, DHNAT2, GID1C, AT1G77930, AT4G29850, DIR6, AT4G25660, AT4G34630, CYP71A26, AT2G16668, LIL3:1, AT5G66817, PEI1, AT3G03350, PP2C5, PRL1, AT3G32360, AT5G08050,
ABCG37, MAP70-2, AT4G25030, RR2, AT5G35753, AT5G01300, RPS5B, AT1G79420, AT3G15040, AT3G03440, DEAR2, AT5G51930, AT1G09590, AT3G48950, CPNIFS, SLP3, ftsh10, AT3G17520, AT4G23590, AAE14, AT3G21690, AT1G67035, AT2G25790, AT5G25070, AT1G32920,
AT2G14285, AT1G69480, AT2G31920, AT5G22390, AT4G14470, SKU5, AT2G44510, AT1G14970, HSFA3, AT3G18215, CID11, CYP735A1, GIL1, AT1G20730, AT1G27930, AT1G08050, AT1G19600, AT5G56368, AT1G78010, AT3G49200, AT5G55210, AT1G14230, AT5G08510, AT3G33103, AT3G22230,
CBF2, AT2G36970, LBD25, AT1G02965, TLP9, XSP1, AT4G29590, RR10, AT5G28253, SULTR2;1, AT3G03341, chx28, AT1G12170, CAF1b, TOR, AT1G52200, AT4G32330, AT2G45060, AT3G22180, IPT4, AT5G12930, AT1G43900, ARGAH1, AT3G07565, AT1G44060,
PAP1, AT4G07460, GLT1, MUR3, AT1G20070, HSFA2, AT3G19020, AL3, PDX2, AT1G14570, AT4G09760, PUP17, AT2G28780, AT1G19310, AT2G31410, AT1G34250, AT2G42450, MSH3, PUB24, AT4G22770, AT4G21065, AT4G27270, MEE59, AT5G03900, AT2G15980,
AT2G44600, AT1G76240, AT5G52610, TSB1, AT1G04360, SPL15, Cpn60beta3, ABC4, HKL1, HO3, AT3G45443, AT3G56060, ZAR1, FAF2, AT5G03500, AT4G03890, AT5G17340, PIF4, AT2G15017, AT4G06639, AT5G67170, SSP4, NUDX25, SMT2, AT1G14590,
AT3G48820, SPDS2, AT2G10480, HOS3-1, AT1G75163, AT4G28460, AT2G41890, PDLP8, AT4G07825, AT2G43480, Hop1, AT4G04145, AT1G22420, AT1G23560, AT3G09080, TPS7, CRF1, CMPG2, AT4G30072, TT4, AT1G56500, AT3G27570, AT3G06840, AT5G39020, AT5G41100,
AT3G57210, AT5G22180, HAT22, AT1G70750, ACX2, AT3G26010, SDR2, CCC1, DND1, COBL5, AT3G52070, WRKY2, AT5G52540, AT2G34315, CLT1, AT3G60328, AT3G02610, HUA2, TBL22, AT1G04810, AT5G06220, MEF20, AT3G24710, AT4G18440, AAE11,
AGP1, FDH, AT4G32020, AT5G10830, AT2G44800, ABI3, AT3G44700, UGT72E2, AT2G45750, WOX2, CAD5, AOC4, HB5, AT1G70581, MTHSC70-2, CID9, RAD4, AT4G02900, AT1G49450, AT5G34728, FAC1, AT1G02460, NHX4, AT1G64700, AT1G70620,
AT2G22180, AT5G26622, AT5G64541, AT3G15520, AT1G43810, AT1G50270, AT3G32425, AT3G13175, NST-K1, AT2G14220, AT4G31310, PLDDELTA, AT2G39000, MDHAR, AT3G47875, SBP1, AT4G24200, AT4G08333, AT2G47480, SDR5, AT5G03250, AT1G30250, WRI4, AT1G23000, AT2G22600,
AT5G02640, AT2G46915, AT3G17410, AT5G17760, AT3G05193, ATCHX7, AT5G41460, AT2G25560, AT1G69070, AT3G46080, DSEL, HPR3, AT1G32290, AT5G56050, AT5G58840, ACO2, MEE26, AT5G42510, AT1G64628, GGT1, RAB28, AT1G07850, CCR4, WRKY62, AT1G03260

Transcription factor: ERF7 (AT3G20310)
